GO term: response to other organism
Species: Macaca mulatta
Database: Gene Ontology annotations
Description: Any process that results in a change in state or activity of a cell or an organism (in terms of movement, secretion, enzyme production, gene expression, etc.) as a result of a stimulus from another living organism.
Identifier: GO:0051707
Parent terms: is a response to external biotic stimulus; is a biological process involved in interspecies interaction between organisms
Child terms with annotated genes: response to protozoan (7); response to symbiont (3); response to virus (251); response to bacterium (369); response to fungus (33); defense response to other organism (508); detection of other organism (12)
Aspect: biological process
Further genes annotated only to more specific terms: 793
Evidence codes: IEA electronic annotation

Genes annotated directly: involved in, IEA (25):
IFIT1B LOC696117 IFNL3 USP18 BCL3 TICAM2 FADD PTX3 ARG1 TBK1 APOBEC3G LOC723314 LOC714514 LOC106994757 C4B LOC721200 C3 APOBEC3C BCL2L1 C5 APOBEC3A IFNL1 IFIT1 KLRK1 MEFV
